Disease: chromosome 17q12 deletion syndrome
Species: Homo sapiens
Database: Alliance of Genome Resources disease annotations
Description: A chromosomal deletion syndrome that has material basis in a chromosome 17q12 deletion and that is characterized by renal cystic disease, maturity onset diabetes of the young type 5, cognitive impairment, developmental delay (particularly of speech), autistic traits and autism spectrum disorder.
Identifier: DOID:0060404
Synonyms: 17q12 microdeletion syndrome
Parent terms: is a autosomal dominant disease; is a chromosomal deletion syndrome
Evidence codes: IEA electronic annotation

Associated genes (7):
- AATF (apoptosis antagonizing transcription factor): implicated via orthology, IEA based on Aatf (Dme)
- ACACA (acetyl-CoA carboxylase alpha): implicated via orthology, IEA based on Acc (Dme)
- ACACB (acetyl-CoA carboxylase beta): implicated via orthology, IEA based on Acc (Dme)
- DUSP14 (dual specificity phosphatase 14): implicated via orthology, IEA based on CG15528 (Dme)
- DUSP18 (dual specificity phosphatase 18): implicated via orthology, IEA based on CG15528 (Dme)
- DUSP21 (dual specificity phosphatase 21): implicated via orthology, IEA based on CG15528 (Dme)
- DUSP28 (dual specificity phosphatase 28): implicated via orthology, IEA based on CG15528 (Dme)
